# tRNA 4-demethylwyosine alpha-amino-alpha-carboxypropyltransferase activity

Organism: Mus musculus
Source: Gene Ontology annotations
Aspect: molecular function
Evidence codes: IEA electronic annotation; ISS sequence or structural similarity

Catalysis of the reaction: S-adenosyl-L-methionine + 4-demethylwyosine37 in tRNAPhe = 5'-S-methyl-5'-thioadenosine + H+ + 7-[(3S)-3-amino-3-carboxypropyl]-4-demethylwyosine37 in tRNAPhe.

Genes annotated directly (1):
- Tyw2 (tRNA wybutosine-synthesizing protein 2): enables, IEA; ISS

Identifier: GO:0102522
Parent terms: is a transferase activity, transferring alkyl or aryl (other than methyl) groups; is a catalytic activity, acting on a tRNA
